Organism: Homo sapiens
Source: Enrichr library lncHUB lncRNA Co-Expression
Set type: genes whose expression correlates most with the named gene across public RNA-seq samples
Resource: https://amp.pharm.mssm.edu/lnchub/

Genes (100):
CIAO3 CPSF4L NOL12 NAA10 CCS TRMT1 SAC3D1 PMFBP1 LSMEM2 SNRNP35 PAXX TRMU LAMTOR2 SURF2 SLC25A41 ATRIP TEPSIN WRAP53 NPIPA8 NDUFAF8 OGFOD2 MYMX EDF1 SUGP1 GFER
PFDN6 MRPL52 QTGAL LIN37 OXLD1 AARSD1 RNF113A KRI1 SGF29 POP5 RBM10 CCDC167 FAM50A WASHC1 REX1BD TFPT CARD9 PAM16 ILKAP GADD45GIP1 FAM174C ALKBH2 RNF25 USF1 MRPL27
PQBP1 EMC9 DPH7 RFXANK PIDD1 P2RY11 TRIR DNLZ MRPL55 KPTN ZBTB48 ELOB MRPL28 PLAC8L1 LENG1 SSNA1 C1orf50 PTGES3L-AARSD1 DEFB135 SCNM1 YJU2 NPIPA2 CDPF1 C11orf98 LOC102724594
TAFAZZIN NOSIP BRICD5 PET100 PTTG2 RAD9A CCDC12 PSMC1 TEDC1 SNRPA C1orf35 FAM209B ZNF692 RNASEH2C HDGFL2 NR2C2AP LBHD1 MIIP ZNF408 WDR83 COMMD4 BNIP1 KDM4F E4F1 CLASRP

Set: LINC01743
